heparan sulfate proteoglycan biosynthetic process
Caenorhabditis elegans, Gene Ontology annotations

The chemical reactions and pathways resulting in the formation of heparan sulfate proteoglycans, which consist of a core protein linked to a heparan sulfate glycosaminoglycan. The heparan sulfate chain is composed of the repeating disaccharide unit beta-(1,4)-N-acetyl-D-glucosamine-alpha-(1,4)-hexuronic acid, the former being either sulfated or deacetylated on its amino group as well as sulfated on one of its hydroxyl groups, and the latter being e a mixture of sulfated and nonsulfated D-glucuronic and L-iduronic acids. Heparan sulfate chains are covalently linked to serine/threonine residues (O-linked) of the core protein via a tetrasaccharide linker sequence (xylose-galactose-galactose-glucuronate).

Identifier: GO:0015012
Synonyms: heparan sulfate proteoglycan anabolism; heparan sulfate proteoglycan biosynthesis; heparan sulfate proteoglycan formation; heparan sulfate proteoglycan synthesis; heparan sulphate proteoglycan biosynthesis; heparan sulphate proteoglycan biosynthetic process
Parent terms: is a proteoglycan biosynthetic process; is a heparan sulfate proteoglycan metabolic process; is a protein O-linked glycosylation via xylose
Aspect: biological process
Evidence codes: IBA biological aspect of ancestor; IDA direct assay; IEA electronic annotation; IGI genetic interaction; IMP mutant phenotype; IPI physical interaction

Genes annotated directly (12):
- hse-5 (D-glucuronyl C5-epimerase): involved in, IMP PMID:21454666; IEA; IBA
- hst-1 (Heparan sulfate N-sulfotransferase 1): involved in, IBA; IEA
- hst-2 (Heparan sulfate 2-O-sulfotransferase hst-2): involved in, IDA PMID:15671174; IMP PMID:15671174; IMP PMID:21454666; IGI with hst-6 PMID:27703236; 2 more
- hst-3.1 (Sulfotransferase domain-containing protein): involved in, IGI with hst-3.2 PMID:22466794
- hst-3.2 (Sulfotransferase domain-containing protein): involved in, IGI with hst-3.1 PMID:22466794
- rib-1 (Exostosin-1 homolog): involved in, IMP PMID:16828468; IDA PMID:17237233; IPI with rib-2 PMID:17237233; IEA
- rib-2 (Exostosin-like-3 homolog): involved in, IDA PMID:11121397; IDA PMID:17237233; IPI with rib-1 PMID:17237233; IEA
- sqv-2 (Beta-1,3-galactosyltransferase sqv-2): involved in, IEA
- sqv-3 (Xylosylprotein 4-beta-galactosyltransferase): involved in, IMP PMID:11005858
- sqv-6 (Xylosyltransferase sqv-6;protein xylosyltransferase): involved in, IBA; IEA
- sqv-7 (UDP-sugar transporter sqv-7): involved in, IMP PMID:11005858
- sul-1 (Putative extracellular sulfatase Sulf-1 homolog): involved in, IMP PMID:21454666
